plant-type cell wall (GO:0009505)
Arabidopsis thaliana, miEAA, GO Annotations indirect mature

microRNAs (1):
- ath-miR397a
